microRNA set: NONMMUG018607
Species: Mus musculus
Database: miEAA, NPInter precursor

microRNAs (3):
mmu-mir-125a, mmu-mir-125b-1, mmu-mir-421
